Gene class: Elevated expression in miscellaneous (brain cell type)
Species: Homo sapiens
Database: Human Protein Atlas

Genes (36):
- ABCA12 (ATP binding cassette subfamily A member 12): (cell type enhanced, 24.8 nCPM)
- AP1M2 (adaptor related protein complex 1 subunit mu 2): (cell type enhanced, 1.7 nCPM)
- ATP6V1C2 (ATPase H+ transporting V1 subunit C2): (cell type enhanced, 30.4 nCPM)
- CLPSL1 (colipase like 1): (group enriched, 4.3 nCPM)
- CNTN5 (contactin 5): (cell type enhanced, 5880.7 nCPM)
- COL24A1 (collagen type XXIV alpha 1 chain): (cell type enhanced, 458.1 nCPM)
- DNAJC5G (DnaJ heat shock protein family (Hsp40) member C5 gamma): (group enriched, 6.3 nCPM)
- DSC3 (desmocollin 3): (cell type enhanced, 3.9 nCPM)
- ERFE (erythroferrone): (cell type enhanced, 2.9 nCPM)
- FPR2 (formyl peptide receptor 2): (cell type enhanced, 2.0 nCPM)
- FST (follistatin): (cell type enhanced, 7.6 nCPM)
- GRB14 (growth factor receptor bound protein 14): (cell type enhanced, 136.0 nCPM)
- HABP2 (hyaluronan binding protein 2): (cell type enhanced, 1.7 nCPM)
- ITPKA (inositol-trisphosphate 3-kinase A): (cell type enhanced, 32.8 nCPM)
- KCNB2 (potassium voltage-gated channel subfamily B member 2): (cell type enhanced, 1482.6 nCPM)
- LHX2 (LIM homeobox 2): (group enriched, 38.9 nCPM)
- MLIP (muscular LMNA interacting protein): (cell type enhanced, 429.2 nCPM)
- NEUROD6 (neuronal differentiation 6): (cell type enhanced, 71.6 nCPM)
- NTSR1 (neurotensin receptor 1): (cell type enhanced, 19.2 nCPM)
- OR2T10 (olfactory receptor family 2 subfamily T member 10): (cell type enhanced, 1.6 nCPM)
- OR8D4 (olfactory receptor family 8 subfamily D member 4): (cell type enhanced, 2.0 nCPM)
- OR9Q1 (olfactory receptor family 9 subfamily Q member 1): (cell type enhanced, 6.5 nCPM)
- OTOGL (otogelin like): (cell type enhanced, 146.5 nCPM)
- POSTN (periostin): (cell type enhanced, 74.7 nCPM)
- POU3F1 (POU class 3 homeobox 1): (cell type enhanced, 31.3 nCPM)
- PPEF1 (protein phosphatase with EF-hand domain 1): (cell type enhanced, 36.9 nCPM)
- PTTG1 (PTTG1 regulator of sister chromatid separation, securin): (cell type enhanced, 14.0 nCPM)
- RBPJL (recombination signal binding protein for immunoglobulin kappa J region like): (cell type enhanced, 1.1 nCPM)
- RSPO2 (R-spondin 2): (cell type enhanced, 141.7 nCPM)
- SATB2 (SATB homeobox 2): (group enriched, 439.0 nCPM)
- SLC26A4 (solute carrier family 26 member 4): (cell type enhanced, 103.6 nCPM)
- TCERG1L (transcription elongation regulator 1 like): (cell type enhanced, 182.1 nCPM)
- TERT (telomerase reverse transcriptase): (cell type enhanced, 1.1 nCPM)
- TMPRSS15 (transmembrane serine protease 15): (cell type enhanced, 4.5 nCPM)
- TSHZ2 (teashirt zinc finger homeobox 2): (cell type enhanced, 1434.1 nCPM)
- VIPR2 (vasoactive intestinal peptide receptor 2): (cell type enhanced, 55.1 nCPM)
